Organism: Homo sapiens
Source: Harmonizome dataset Phosphosite Textmining Biological Term Annotations
Set type: biological term
Association: protein-biological term associations by occurrence of biological term in abstracts of publications describing phosphosite on protein
Measurement: association by text-mining

Genes (232):
ACTN4, NUMA1, PDCD6IP, DOK1, CD46, SIRPA, HSPB1, TP53, F11R, GJA1, BRAF, JAM2, CASK, PPP2CA, SDC1, CSNK1E, OCLN, ZAP70, MYL9, STAT3, ITGB7, MKLN1, CD22, ROCK2, DBNL,
LRRC4C, NECTIN2, FOXO3, MAP2K1, NOS3, MAPK3, NFASC, EGFR, LASP1, VAV1, ABI1, EZR, KIRREL1, POLR2A, NFKBIA, STIM1, BTK, FLT4, ICAM3, CDH5, NFE2L2, ITGB3, SELP, ADD1, EPHA8,
ITGA3, STAT5A, PRKCB, ITGA4, MSN, MST1R, HNRNPD, PECAM1, KIT, GSK3A, FOXO4, DPYSL2, KDR, PRKAA1, CREB1, PXN, SORBS3, GUCY1A1, CDH1, CRKL, EVL, PTK2B, CDKN1B, SKAP1, ELAVL1,
SCRIB, SSH1, NUMB, MAPK9, EPHB1, ROCK1, VTN, ENAH, CTNND2, MAPK14, EP300, ERBB2, SLC6A4, CSF1R, DAPK1, MCAM, DSP, RRAS, CRK, PTK2, ITGAM, SDC4, SMAD2, MYL12B, CTTN,
PPP1R14A, MDM2, TNIP1, ITGB4, VIM, PTRH2, AURKB, GSK3B, PIP5K1C, PRKCD, RIN1, PRKAA2, CTNND1, PAK1, RALB, MUC1, RAF1, FOXO1, CEACAM1, LPXN, AJUBA, CACNA1C, DCC, GAP43, BCAR1,
RPS6KB2, NPM1, EPHA3, ITGB2, RPS6, CDK1, ACTN1, ICAM1, SLC3A2, DAB2, ATIC, NPHS1, RPS6KB1, IGF1R, PLAU, MET, STAT1, SH2B1, GP1BB, EPHA4, VCL, LCP2, LCP1, PLCG2, CTNNB1,
ELK1, PLCG1, BAIAP2, ARHGDIA, LAT, DAB1, PKD1, ITGB1, MAPK8, TRPC3, RACK1, PRKCE, SYK, PTPRT, BCL2L11, SMAD6, L1CAM, CASP8, LIMK2, PLN, FYB1, CD226, SRC, CD5, PTPRE,
PTPRJ, RELA, AKT1, PLD2, DAG1, RDX, SGK1, ARAP3, BCAM, NRP1, CAV1, YBX1, CDCP1, TCF3, FES, PRKD1, CFL1, JUN, ITGB5, FSCN1, MAPK7, YES1, PVR, DNM2, KRT8,
IKBKB, PRKCA, TRIP6, WWOX, DYNC1I2, CHN2, WASL, ITGB1BP1, EIF4EBP1, ITGAL, PTPRA, PPP1R12A, ARHGEF2, RAPGEF2, AURKA, ACP1, LIMK1, SCN1B, VASP, FLOT2, PRKCZ, GP1BA, BAD, MAPK1, PARD3,
MAPRE3, PDGFRB, MAPT, PTPN1, FYN, SHC1, RBM17

Set: cell-adhesion
The attachment of a cell, either to another cell or to an underlying substrate such as the extracellular matrix, via cell adhesion molecules. (Gene Ontology, GO_0007155)
